# REACTOME_DIFFERENTIATION_OF_T_CELLS

Organism: Homo sapiens
Source: MSigDB 2026.2.Hs, Reactome pathways

Differentiation of T cells

Members (88):
IL5, MAF, IL4R, KAT2B, JUN, CHD4, RUNX3, GATAD2A, NCOR2, HDAC3, NFATC1, CREBBP, NOTCH2, HDAC9, STAT6, TNF, CHD3, MBD3, CCL3, CXCR3, GATA3, MAMLD1, CBX4, RAD50, KMT2A,
MTA3, SATB1, IRF4, KLF13, MTA1, TBL1XR1, MAML2, TBX21, HDAC10, HDAC11, RING1, POU2F2, SCMH1, PHC2, CBX2, KAT2A, TPST2, STAT4, NCOR1, IL4, RBPJ, HDAC2, DPY30, RUNX1, EP300,
IL12RB2, RBBP5, CBX6, MAML3, SNW1, PHC3, ASH2L, ETS1, HDAC7, FOS, HDAC8, RBBP4, HDAC5, PHC1, NFATC2, MTA2, WDR5, RNF2, BATF, IL13, HDAC6, GATAD2B, BMI1, STAT1, CBX8,
RBBP7, YY1, IFNG, HDAC1, POU2F1, STAT5B, MEN1, STAT5A, SMARCA4, HDAC4, TBL1X, MAML1, NOTCH1

Exact source: R-HSA-9945266
